microRNA set: glycosaminoglycan biosynthetic process
Species: Homo sapiens
Database: miEAA, miRPathDB GO Biological process mature

microRNAs (1):
- hsa-miR-574-3p
